Organism: Homo sapiens
Source: Enrichr library Rummagene signatures
Set type: gene sets mined from supplementary tables of open-access papers
Resource: https://rummagene.com/

Labelled up (28):
CCL28 RTP3 DZANK1 IRF8 CDH7 DPH6 NKAPL SLC30A4 SLC44A4 SLC25A21 CXCL1 UNC5C ICAM1 NPTX1 YOD1 CCL7 CXCL3 IL1A CXCL2 SERPINB2 CCL2 IL1B PTGS2 PTPRR GDF2
FAM167A TSLP ERMN

Gene list: PMC3882878-1479-5876-11-298.nxml--Up-regulated Genes
Study: PMC3882878
